GO term: positive regulation of B cell chemotaxis
Species: Homo sapiens
Database: Gene Ontology annotations
Description: Any process that activates or increases the frequency, rate or extent of B cell chemotaxis.
Identifier: GO:2000538
Parent terms: is a positive regulation of lymphocyte chemotaxis; is a regulation of B cell chemotaxis
Regulates: positively regulates B cell chemotaxis
Aspect: biological process
Evidence codes: IEA electronic annotation; ISS sequence or structural similarity

Genes annotated directly (2):
- PTK2B (protein tyrosine kinase 2 beta): involved in, ISS; IEA
- XCL1 (X-C motif chemokine ligand 1): involved in, ISS
